Organism: Homo sapiens
Source: DoRothEA, low-confidence levels D and E
Confidence scale: A (highest, curated) to E (lowest, predicted from motifs or co-expression)

Confidence E, positive mode of regulation (610):
AACS, AAGAB, AAR2, ABCA3, ABHD11, ABHD12, ABT1, ACP2, ACTL10, ADM2, ADPRHL1, ADRM1, AEBP2, AFG3L2, AGPAT2, AGPAT3, AHCY, AIMP2, AKR1A1, AKT1, ALG1, ALG14, ALG3, ALG5, ANKEF1,
ANXA11, AP1B1, AP1M1, AP1M2, AP1S1, AP5B1, AP5S1, APEH, APEX1, APH1A, APRT, ARAF, ARHGAP35, ARHGEF18, ARMC5, ARMC6, ARPC1A, ARPC5L, ARRDC1, ARSD, ASB13, ASS1, ATG9A, ATP13A2, ATP6AP1,
ATP6V0D1, B3GALT4, B3GALT6, BAK1, BAP1, BCAT2, BCL7B, BCR, BEND3, BIK, BLOC1S4, BLTP2, BRMS1, BTBD9, C19orf48P, C1orf74, C1RL, C22orf23, C6orf132, C6orf47, C8orf82, C9orf152, CACFD1, CANT1, CAPN1,
CBX6, CCDC71, CCNYL1, CDC42EP2, CENPB, CEP170B, CHCHD5, CHD4, CHMP6, CHP1, CHPF2, CHST3, CHTF8, CIAPIN1, CINP, CISD3, CLBA1, CLDN23, CLDN3, CLDND1, CLEC2B, CLN6, CLP1, CLPP, CLPTM1,
CLPTM1L, CLUH, CMTM4, CNDP2, CNOT11, CNOT6L, COA7, COASY, CORO1B, CPT2, CRAMP1, CRB3, CREB3, CREBRF, CRTC1, CTDP1, CTNNBIP1, CTSD, CYB561D1, CYB561D2, CYB5R1, CYC1, DAB2IP, DAG1, DCAF11,
DCTPP1, DDB1, DDR1, DDX28, DDX54, DGCR2, DHCR24, DHCR7, DHDDS, DHRS7B, DHRSX, DNAAF5, DNAJB12, DNAJB4, DNAJC14, DNAJC30, DNAJC5, DOHH, DOK4, DOLK, DOLPP1, DPM2, DPP3, DPP9, DRAM1,
DSG2, DUOXA1, DUSP4, EBNA1BP2, EBP, ECHDC3, EEF2KMT, EFNA4, EID2, EIF4G1, EIF6, ELAC2, ELK1, ELOVL1, EPHB4, EPN1, EPRS1, ERG28, ESRRA, EVA1A, EXOSC4, EXTL3, FADD, FAM168B, FAM174C,
FAM86C1P, FARSA, FASN, FASTKD4, FBXL18, FBXL8, FBXO41, FBXW7, FBXW9, FEN1, FGFRL1, FICD, FITM2, FLOT2, FOXA1, FOXP4, FRMD8, FURIN, FUT1, FZD8, G6PC3, GABARAPL1, GALE, GARIN5A, GEMIN7,
GET3, GIPC1, GLRX5, GLTP, GNB2, GPAA1, GPC1, GPR157, GPRIN2, GRB2, GSR, GTF2F1, GUCD1, H6PD, HGH1, HIPK2, HLCS, HMBS, HMGA1, HMOX2, HPDL, HPS6, HS6ST1, HSD17B10, ICA1,
IDH1, IFRD1, IFRD2, IMP3, INTS5, IQANK1, IQCE, IRAK1, IRF2BPL, JAGN1, JMJD4, KCNC3, KCNJ11, KCNK6, KCNQ1, KCTD2, KEAP1, KIF13B, KIF1C, KLF13, KLHDC7A, KRT18, KRT8, KRTCAP3, KTI12,
LAMTOR1, LANCL2, LCMT2, LENG9, LETM1, LGALSL, LMAN2, LRCH2, LRG1, LRP10, LRPAP1, LRRC47, LSMEM1, LSR, LYPLA2, MAD2L1BP, MAGIX, MAPKAP1, MAPKAPK3, MARS2, MARVELD3, MATR3, MCAT, MCRS1, MED18,
MEGF8, METTL13, METTL2A, MGAT2, MGAT4B, MICALL1, MIEF1, MIEN1, MIPEP, MLEC, MLST8, MMAB, MOCS3, MON1B, MPDU1, MPV17L2, MRM2, MRPL14, MRPL58, MRPS12, MRPS16, MRPS17, MRPS18B, MRPS23, MRTO4,
MTCH2, MUC1, MUL1, MYD88, MYH14, N4BP2L1, NACC1, NACC2, NAGLU, NAPB, NAT1, NDST1, NDUFB9, NECTIN1, NECTIN2, NEK8, NEU1, NF2, NFIC, NFKBIB, NHLRC1, NHSL3, NIBAN2, NIF3L1, NLRX1,
NOC2L, NOMO1, NR2F6, NSDHL, NUBP1, NUDT16L1, NUDT18, NUDT22, NUDT8, OPA3, OPLAH, ORAI1, ORAI2, ORMDL2, ORMDL3, P4HB, PAQR4, PCNX3, PCYT2, PDXK, PELI3, PES1, PEX10, PEX16, PFAS,
PGAM5, PGAP6, PGD, PHB1, PHETA2, PI16, PIGS, PIGW, PITPNA, PLEKHH1, PLIN3, PLIN5, PLPP6, PNRC1, PODXL2, POLDIP2, POLR1A, POLR3B, POLR3H, POMGNT1, POP1, PPCS, PPM1G, PPP1CA, PPP1R26,
PPP4C, PPP6R1, PRKCZ, PRMT5, PRMT6, PRR15L, PRRG2, PRXL2B, PSD4, PSKH1, PSMD2, PSMD3, PSMD8, PSME3, PTPA, PTPMT1, PTPN3, PTPRF, PUF60, PXMP4, PYCR3, PYM1, QKI, R3HCC1, RAB17,
RAB1B, RAB3D, RAB43, RAB8B, RAP1GAP, RASEF, RASGRF2, RBM15B, REEP6, REPIN1, RGP1, RIC8A, RIOX1, RNF217, RNF26, RNPEPL1, RPL26L1, RPL7L1, RPS6KA1, RPS6KA4, RPTOR, RPUSD1, RPUSD2, RTCB, RTL10,
RTL6, RUVBL2, RXRA, SACK1G, SACK1H, SARNP, SCAMP2, SCAMP3, SCAMP4, SCAP, SEC11C, SEC23B, SEC24C, SELENON, SEMA4A, SEPHS2, SERINC2, SF3B4, SFXN2, SGPP2, SLC16A5, SLC1A5, SLC25A1, SLC25A10, SLC25A15,
SLC25A3, SLC27A4, SLC33A2, SLC35A2, SLC35A4, SLC35B1, SLC35B2, SLC35C1, SLC35E1, SLC35F6, SLC37A1, SLC38A12, SLC61A1, SLC7A1, SLC9A8, SMARCA4, SMPDL3B, SMUG1, SMYD5, SNX12, SNX8, SOWAHB, SPCS1, SPRING1, SPSB2,
SPTBN2, SQOR, SREBF2, SRPRA, SSNA1, SSU72, STARD7, STEAP3, STK16, STOML1, STOML2, STXBP2, SUV39H1, SYNE4, SYNGR2, SZRD1, TADA2B, TADA3, TBC1D14, TBC1D16, TBCC, TBL3, TERF2IP, TEX261, TEX264,
TFCP2L1, TFIP11, TGFBRAP1, THEM6, TIGD5, TIMCC, TIMM13, TKT, TLCD1, TLCD3A, TM9SF1, TMBIM1, TMED3, TMED9, TMEM101, TMEM102, TMEM115, TMEM127, TMEM129, TMEM141, TMEM164, TMEM177, TMEM185B, TMEM198, TMEM203,
TMEM208, TMEM222, TMEM223, TMEM238, TMEM250, TMEM53, TMEM9B, TNFRSF1A, TOR3A, TOR4A, TPRN, TRAF7, TRAPPC4, TRIB3, TRIM35, TRUB2, TST, TTBK2, TTC39A, TTLL12, TUBA1C, TUBB2A, TUBB4B, TUBB6, TUBG1,
TUFM, TUSC2, TWNK, TXNDC11, TXNDC17, TXNDC9, UBE2B, UBIAD1, UBL4A, UBTD1, UCK2, UFSP1, UMPS, UNC5B, UQCC4, USP12, USP22, USP5, UTP3, VAC14, VAMP8, VARS1, VPS18, VPS25, WBP1L,
WIPI1, WIZ, WSB2, WWC1, YIPF1, YIPF2, YIPF3, YJU2, YKT6, YTHDC1, ZBED1, ZBED4, ZBTB10, ZBTB20, ZBTB22, ZBTB45, ZBTB47, ZBTB7A, ZBTB7B, ZDHHC12, ZDHHC16, ZDHHC24, ZDHHC4, ZDHHC5, ZEB1,
ZNF469, ZNF48, ZNF552, ZNF629, ZNF654, ZNF689, ZNF710, ZNF778, ZNF853, ZNHIT2

Transcription factor: ZBTB42 (zinc finger and BTB domain containing 42)
